# KYSE-140

Organism: Homo sapiens
Source: Enrichr library DepMap CRISPR GeneDependency CellLines 2023
Set type: genes whose CRISPR knockout reduces the fitness of a cancer cell line
Resource: https://depmap.org/

Genes (506):
AARS2, AASDHPPT, ABHD11, ADAM11, AIFM1, AKAP8L, AMY2A, ANKRD49, AP2A1, ARMC10, ARPC2, ASCC3, ATAD5, ATG9A, ATIC, ATP23, ATP5MC1, ATP5ME, ATP5MG, ATP5PF, ATP5PO, ATXN10, AURKAIP1, B3GNT5, B4GALT3,
BBLN, BCS1L, BET1, BIRC2, BIRC6, BNIP3, BRD7, BRMS1L, BTAF1, C17orf58, C18ORF21, C1D, C1QBP, CA5A, CAB39, CACNB3, CADM4, CARM1, CARS2, CASC3, CBX1, CCDC12, CCDC137, CCDC6, CCDC77,
CCP110, CD276, CD46, CD55, CDC25A, CDIN1, CDK5RAP3, CELF1, CENPP, CEP131, CEP135, CEP295, CEP44, CEP97, CKS2, CNOT9, CNTNAP3, COA3, COA5, COA6, COA7, COASY, COCH, COG4, COIL,
COQ2, COX11, COX4I1, COX5B, COX6B1, COX6C, COX8A, CPAMD8, CRYGD, CTC1, CTDNEP1, CXCL1, CXCL2, CYB5B, CYC1, CYFIP1, CYP27B1, DCAF15, DDA1, DDRGK1, DDX1, DDX28, DERL2, DHRS4, DHX35,
DIDO1, DIP2B, DLST, DNAJA1, DNAJC13, DNLZ, DOCK6, DOLK, DPH1, DPH2, DPY30, DRAP1, EAF1, EARS2, ECSIT, EEF1A1, EGFR, EHMT2, EIF1AY, EIF3L, EIF5AL1, EIF5B, EMC1, EMC4, EPC1,
ERAL1, ERBB3, ESCO2, EXOC4, EXOC8, FADD, FAM120A, FAM168A, FAM50A, FARS2, FASTKD5, FBLIM1, FCGR1A, FLYWCH1, FOXM1, FOXO3, FPGS, GAB1, GART, GATAD2A, GATB, GATC, GCN1, GET1, GFM2,
GLMN, GMNN, GOLGA6B, GRAP, H2AC25, H2AC7, H2AC8, H3C4, HAPLN4, HEATR6, HECTD1, HMGN1, HNRNPA1, HNRNPA1L2, HNRNPA2B1, HNRNPF, HOXA9, HSBP1, HSD17B10, HSD17B12, HSPA13, HUS1, IDH3A, IGLON5, IMMT,
IMPDH2, INHBE, INTS10, INTS4, ISYNA1, JTB, JUNB, KATNB1, KDM8, KIAA1143, KIAA2013, KIF18B, KIF22, KLF5, KNTC1, KRAS, KRT8, KRTAP10-9, KRTAP21-1, KRTAP5-3, KXD1, LARS2, LCE1F, LCE2C, LDLR,
LIN54, LIN9, LMNB1, LRRC37A2, LRRC37B, LSM12, LST1, MAP1LC3B, MAP3K7, MAPRE1, MARCHF9, MAST1, MCMBP, MDH2, METTL1, METTL15, METTL17, MGAT1, MICOS10, MIIP, MIOS, MLX, MPHOSPH8, MRE11, MRM2,
MRM3, MRPL11, MRPL12, MRPL14, MRPL15, MRPL16, MRPL17, MRPL18, MRPL19, MRPL2, MRPL20, MRPL22, MRPL23, MRPL24, MRPL28, MRPL3, MRPL44, MRPL46, MRPL47, MRPL48, MRPL50, MRPL51, MRPL58, MRPL9, MRPS15,
MRPS18B, MRPS18C, MRPS2, MRPS26, MRPS27, MRPS28, MRPS30, MRPS31, MRPS35, MRPS6, MRPS7, MRPS9, MTHFD1, MTIF2, MTMR6, MTRF1L, MTRFR, MYBL2, NACA2, NAMPT, NCOA4, NDUFA10, NDUFA13, NDUFA2, NDUFA3,
NDUFA6, NDUFA8, NDUFAF3, NDUFAF4, NDUFAF7, NDUFB1, NDUFB11, NDUFB4, NDUFB5, NDUFB6, NDUFB8, NDUFS1, NDUFS2, NDUFS3, NFRKB, NGRN, NIPBL, NISCH, NME2, NPB, NPM1, NRDC, NSUN4, NUBPL, NUP58,
OR4N2, OR6C6, ORC3, OST4, OTUD5, OXSM, PARN, PARS2, PCM1, PDCD5, PDCL3, PDE12, PEX1, PEX11B, PFAS, PFDN4, PGAP2, PI4KB, PIGC, PIGM, PIGO, PIGS, PIGU, PIGV, PIGY,
PITRM1, PNISR, POLE3, POLG, POLG2, POLR1G, POLR3D, POM121, POT1, PPA2, PPCS, PPIH, PRDM10, PRDX2, PRKRIP1, PROCA1, PRORP, PRRC2A, PTAR1, PTBP1, PTCD1, PTMS, PUM1, PYURF, QRSL1,
RAB10, RAB14, RAB35, RAB7A, RABIF, RAD23A, RAD54L2, RALGAPA1, RANBP1, RARS2, RB1CC1, RBM10, RBSN, RCC1L, REC8, RELA, REM1, REXO2, RFC1, RGP1, RHOA, RICTOR, RIPK3, RMI2, RNASEK,
RNF123, RNF168, RNF31, RPL13A, RPL15, RPL21, RPL23A, RPL35A, RPL36A, RPL6, RPL7L1, RPRD1B, RPS10, RPS2, RPSA, RPUSD4, RRN3, RRP36, RSRC2, RTRAF, RTTN, SDHAF1, SDHAF2, SEPHS2, SETD2,
SHLD2, SLC25A26, SLC25A28, SLC35A2, SLC39A10, SLC44A3, SLC4A7, SLC7A1, SMG1, SMIM7, SNRNP48, SNRPA, SNRPD3, SNTA1, SOWAHC, SOX2, SPATA31A7, SPECC1L, SPPL3, SPRR1B, SPTSSA, SSBP1, SSH2, ST13, STAG2,
STAMBP, STN1, STRIP1, STX4, STXBP3, SUGP2, SUMO2, SUN5, SVBP, TACC3, TAF1D, TBC1D31, TDP2, TEFM, TEN1, TENT4B, TESMIN, THAP5, THRAP3, TIMM17A, TIMM8A, TM9SF2, TMEM167A, TMEM174, TMEM242,
TMEM41B, TPRKB, TRAF2, TRAPPC13, TRIP13, TRMT6, TRUB2, TSSK4, TUBD1, TUBE1, TUBG2, TWNK, TXNRD1, UBA5, UBA6, UBE2G2, UBE2V1, UBR5, UCHL5, UFL1, UFM1, UGCG, UQCC3, UQCRB, UQCRQ,
UTP14A, VPS16, VPS26A, VPS29, VPS52, VPS53, VPS54, VTI1B, WARS2, WDR36, WDR70, WDR73, WRAP73, XKR7, XRCC2, YEATS2, YJEFN3, YPEL1, YTHDF2, YWHAZ, ZC3H13, ZFC3H1, ZFP41, ZNF322, ZNF593,
ZNF658, ZNF730, ZNF91, ZNHIT1, ZNRD2, ZRANB2
